GO term: cell differentiation
Species: Bos taurus
Database: Gene Ontology annotations
Description: The cellular developmental process in which a relatively unspecialized cell, e.g. embryonic or regenerative cell, acquires specialized structural and/or functional features that characterize a specific cell. Differentiation includes the processes involved in commitment of a cell to a specific fate and its subsequent development to the mature state.
Identifier: GO:0030154
Parent terms: is a cellular developmental process
Child terms with annotated genes: vasculogenesis (19); osteoblast differentiation (41); inner cell mass cell differentiation (1); trophectodermal cell differentiation (5); chondrocyte differentiation (27); hematopoietic progenitor cell differentiation (21); leukocyte differentiation (162); oocyte differentiation (23); glial cell differentiation (66); ectodermal cell differentiation (1); neuroblast differentiation (1); cell differentiation in spinal cord (8); cell differentiation in hindbrain (4); hypothalamus cell differentiation (4); neurogenesis (614); myeloid cell differentiation (121); neuron differentiation (484); epithelial cell differentiation (235); Leydig cell differentiation (1); cardiocyte differentiation (40); skeletal muscle cell differentiation (10); endodermal cell differentiation (25); tendon cell differentiation (2); muscle cell differentiation (107); cell fate commitment (73); fat cell differentiation (54); myoblast differentiation (14); mesodermal cell differentiation (6); cell development (964); spermatid differentiation (128); mesenchymal cell differentiation (67); stem cell differentiation (62); pigment cell differentiation (13); transdifferentiation (3); lung cell differentiation (2); chondroblast differentiation (3); cell differentiation involved in embryonic placenta development (5); chorionic trophoblast cell differentiation (3); cell differentiation involved in kidney development (21); renal filtration cell differentiation (7); G1 to G0 transition involved in cell differentiation (1); foam cell differentiation (2); pericyte cell differentiation (4)
Aspect: biological process
Further genes annotated only to more specific terms: 1396
Evidence codes: IBA biological aspect of ancestor; IEA electronic annotation; ISS sequence or structural similarity

Genes annotated directly (4):
- SMAD5 (SMAD family member 5): involved in, IBA; IEA
- ETV6 (ETS variant transcription factor 6): involved in, IBA; IEA
- SCX (scleraxis bHLH transcription factor): involved in, ISS
- MEF2C (myocyte enhancer factor 2C): involved in, IBA; IEA

Genes annotated directly: involved in, IBA (111):
SMAD1, GSK3A, FOXB1, HCK, TGFB1, SMAD2, FLI1, EYA2, NR1H2, CHRDL1, NKX2-8, NR1D2, CAV2, ELF1, FOXC2, EYA4, ERF, LOC526769, FSTL1, NR2F1, NR1I3, DLX2, DDX4, FOXL2, ETV4,
SPIB, NR1H4, TMEFF2, FYN, SMAD9, SRY, FOXI3, FOXD3, FOXE3, NKX3-2, NHSL3, FRK, FOXD4, TMEFF1, TYK2, SRMS, NANOG, RARA, PPARG, FSTL4, ACVR1, NR2F2, NKX6-2, FOXD2, CDX4,
NR2F6, SRC, ILK, EHF, FOXQ1, FST, ETV3L, FOXA3, RXRG, SMAD3, CDX2, CAV3, FOXE1, THRB, NR1H3, NKX2-6, LOC618409, NKX1-1, VDR, FEV, NKX1-2, EYA3, GGNBP2, PTK6, ELF5,
FOXB2, SMAD4, MXRA8, RB1, NKX2-2, NHSL2, FOXL1, ETV1, SPIC, BMPR1A, CAV1, NR1D1, NODAL, SOX7, SPINK5, MEF2B, ACVRL1, NR2C1, ELK1, FOXA2, RBL1, FOXI2, NKX2-4, NKX3-1, ERFL,
NR2E1, ETS2, F1MNS7, JAK3, NKX6-1, FSTL5, NKX6-3, SMAD7, BSX, ZFPM2, ELF4

Genes annotated directly: involved in, IEA (60):
A0A3Q1M1A1 A0ABI0NN74 ACER1 ACVR1C ADGRB3 AFDN BMPR2 CASP8 CCHCR1 CD63 CD9 CDHR2 COL6A1 DDX41 DLG5 DLL1 DLL4 F11R G5E5G7 GAS6 GATA2 GATA3 HEMGN HOPX HSPG2
IFRD1 IL31RA IL6 INSM1 INSM2 ISL1 ITGA3 ITGA8 ITGB8 LAMB3 LEF1 LIF LOC100336539 LOC539323 NOTCH1 NOTCH2 NOTCH3 NOTCH4 OSR1 OTUD5 POU2F3 PPDPF PPDPFL PTK2 RACGAP1
ROS1 SPATA20 SRRM4 STAT3 STRAP TDRD5 TGFBR2 UHRF2 WNT7A WNT7B
